# pulmonary aspergilloma

Organism: Danio rerio
Source: Alliance of Genome Resources disease annotations
Evidence codes: IEA electronic annotation

An aspergillosis that presents as a clump of tangled mass of Aspergillus fungus fibres, blood clots, and white blood cells, which exists in the cavities of the lungs that develop in an area of previous lung disease or lung scarring.

Associated genes (2):
- ptx3a (pentraxin 3, long a): marker via orthology, IEA based on PTX3 (Hsa)
- ptx3b (pentraxin 3, long b): marker via orthology, IEA based on PTX3 (Hsa)

Identifier: DOID:0050153
Parent terms: is a invasive aspergillosis
